sarcolemma
Homo sapiens, Harmonizome dataset GeneRIF Biological Term Annotations

The outer membrane of a muscle cell, consisting of the plasma membrane, a covering basement membrane (about 100 nm thick and sometimes common to more than one fiber), and the associated loose network of collagen fibers. (Gene Ontology, GO_0042383)

Set type: biological term
Association: gene-biological term associations from literature-supported statements describing functions of genes
Measurement: association by literature curation

Genes (29):
- ADIPOQ (adiponectin, C1Q and collagen domain containing)
- ADIPOR1 (adiponectin receptor 1)
- ADIPOR2 (adiponectin receptor 2)
- AQP4 (aquaporin 4)
- CAPN1 (calpain 1)
- CAV3 (caveolin 3)
- CD36 (CD36 molecule (CD36 blood group))
- CFTR (CF transmembrane conductance regulator)
- DMD (dystrophin)
- DTNA (dystrobrevin alpha)
- DYSF (dysferlin)
- EDNRA (endothelin receptor type A)
- EHD2 (EH domain containing 2)
- INS (insulin)
- KCNJ18 (potassium inwardly rectifying channel subfamily J member 18)
- MYOT (myotilin)
- MYOZ1 (myozenin 1)
- NOS1 (nitric oxide synthase 1)
- P2RY1 (purinergic receptor P2Y1)
- P2RY4 (pyrimidinergic receptor P2Y4)
- PARVB (parvin beta)
- PLN (phospholamban)
- SLC16A1 (solute carrier family 16 member 1)
- SLC2A4 (solute carrier family 2 member 4)
- SMPD1 (sphingomyelin phosphodiesterase 1)
- SPTAN1 (spectrin alpha, non-erythrocytic 1)
- UTRN (utrophin)
- VEGFA (vascular endothelial growth factor A)
- XIRP1 (xin actin binding repeat containing 1)
